Gene set: Refractory Thyroid Gland Carcinoma
Species: Homo sapiens
Database: Harmonizome dataset DisGeNET Gene-Disease Associations
Link: https://www.disgenet.org/browser/0/1/0/C4684942
Set type: disease
Association: gene-disease associations curated from genetic association studies
Measurement: genetic association by data aggregation from genome-wide association and other genetic association studies

Genes (10):
- GDF1 (growth differentiation factor 1)
- VCP (valosin containing protein)
- RNH1 (ribonuclease/angiogenin inhibitor 1)
- TG (thyroglobulin)
- CD274 (CD274 molecule)
- SHC3 (SHC adaptor protein 3)
- PPP1R13L (protein phosphatase 1 regulatory subunit 13 like)
- ERBB2 (erb-b2 receptor tyrosine kinase 2)
- SLC5A5 (solute carrier family 5 member 5)
- BRAF (B-Raf proto-oncogene, serine/threonine kinase)
